GNRHR (Homo sapiens): relations recorded in curated interaction databases

GNRHR interacts with CAMK1D (IntAct/BioGRID) [PMID 28514442, 33961781]; GNRH1 (HPRD) [PMID 9414473]; GPAA1 (IntAct/BioGRID) [PMID 28298427]; GRN (BioGRID) [PMID 11068878]; IGFBP4 (BioGRID) [PMID 11068878]; LEP (BioGRID) [PMID 11068878]; PTGDS (BioGRID) [PMID 11068878]; RGS10 (HPRD) [PMID 12062898]; SET (BioGRID) [PMID 23233674]; TMEM161A (IntAct/BioGRID) [PMID 28298427]; TSPAN7 (IntAct/BioGRID) [PMID 28298427]; ZBTB17 (BioGRID) [PMID 11068878].